# trans, trans-farnesyl diphosphate biosynthetic process

Organism: Candida albicans SC5314
Source: Gene Ontology annotations
Aspect: biological process
Evidence codes: IBA biological aspect of ancestor

The chemical reactions and pathways resulting in the formation of 2-trans,6-trans-farnesyl diphosphate from prenyl diphosphate.

Genes annotated directly (1):
- ERG20 (bifunctional (2E,6E)-farnesyl diphosphate synthase/dimethylallyltranstransferase): involved in, IBA

Identifier: GO:0045337
Synonyms: farnesyl diphosphate anabolism; farnesyl diphosphate biosynthesis; farnesyl diphosphate formation; farnesyl diphosphate synthesis
Parent terms: is a phospholipid biosynthetic process; is a terpenoid biosynthetic process; is a farnesyl diphosphate metabolic process; is a dimethylallyl diphosphate metabolic process
